# protein transport along microtubule

Organism: Sus scrofa
Source: Gene Ontology annotations
Aspect: biological process
Evidence codes: IEA electronic annotation

The directed movement of a protein along a microtubule, mediated by motor proteins.

Genes annotated directly (1):
- CLIP3 (CAP-Gly domain containing linker protein 3): involved in, IEA

Further genes annotated to more specific terms (6):
DLG2, HSPB1, MAP1A, MECP2, NETO1, SPAG17

Identifier: GO:0098840
Parent terms: is a intracellular protein transport; is a transport along microtubule; is a microtubule-based protein transport
Child terms with annotated genes: axo-dendritic protein transport (5); intramanchette transport (1)
